GO term: saccharopine dehydrogenase (NAD+, L-glutamate-forming) activity
Species: Rattus norvegicus
Database: Gene Ontology annotations
Description: Catalysis of the reaction: L-saccharopine + H2O + NAD+ = L-glutamate + allysine + H+ + NADH.
Identifier: GO:0047131
Parent terms: is a saccharopine dehydrogenase activity
Aspect: molecular function
Evidence codes: IEA electronic annotation; ISO sequence orthology; ISS sequence or structural similarity

Genes annotated directly (1):
- Aass (aminoadipate-semialdehyde synthase): enables, IEA; ISS; ISO
